Factor: CARM1 (coactivator associated arginine methyltransferase 1)
Organism: Homo sapiens
Source: GTRD 20.06
Method: at least one ChIP-seq meta-cluster of the factor in the promoter, -1000 to +100 bp from the transcription start site

Bound genes (18):
AC126696.1, AL049840.4, CARM1, ENSG00000228450, FKBP4, GREB1, LNCATV, LOC107986951, LOC124900275, LOC646012, NONO, PABPC1, STARD10, STX16, STX16-NPEPL1, TDRD3, TFF1, Z93930.3
